Phenotype: resistant to cell wall digestion
Species: Schizosaccharomyces pombe
Database: PomBase single-locus phenotype annotations
Description: A cell phenotype observed in the vegetative growth phase of the life cycle in which a cell shows increased resistance to conditions that degrade the cell wall.
Identifier: FYPO:0001793
Synonyms: resistant to cell wall digestion during vegetative growth
Parent terms: is a vegetative cell phenotype

Genes whose perturbation gives this phenotype (1):
- ned1 (lipin, phosphatidate phosphatase Ned1): ned1-G80R (amino_acid_mutation, Not assayed or wild type, Other) PMID:12376568; ned1+ (wild_type, Overexpression, Other) PMID:12376568
